PMC2592774__F1
Homo sapiens, Harmonizome dataset PFOCR Pathway Figure Associations 2023

TLR signalling pathways (Pathway Figure Optical Character Recognition, )

Study: PMC2592774
Link: https://pfocr.wikipathways.org/figures/PMC2592774__F1.html
Set type: pathway

Genes (10):
- IRAK1 (interleukin 1 receptor associated kinase 1)
- IRAK4 (interleukin 1 receptor associated kinase 4)
- IRF3 (interferon regulatory factor 3)
- MAL (mal, T cell differentiation protein (MAL blood group))
- MYD88 (MYD88 innate immune signal transduction adaptor)
- SYK (spleen associated tyrosine kinase)
- TBK1 (TANK binding kinase 1)
- TNF (tumor necrosis factor)
- TRAF3 (TNF receptor associated factor 3)
- TRAF6 (TNF receptor associated factor 6)
